Organism: Drosophila melanogaster
Source: Gene Ontology annotations
Aspect: biological process
Evidence codes: IMP mutant phenotype

Genes annotated directly (1):
- Usp5 (Ubiquitin specific protease 5): involved in, IMP PMID:25152394

GO term: free ubiquitin chain depolymerization
The process in which free ubiquitin chains, compounds composed of a large number of ubiquitin monomers, are broken down.
Identifier: GO:0010995
Parent terms: is a protein depolymerization; part of ubiquitin recycling
